carotenemia
Xenopus tropicalis, Alliance of Genome Resources disease annotations

An acquired metabolic disease that is characterized by yellow-orange skin pigmentation due to high levels of carotene in blood.

Identifier: DOID:9969
Synonyms: hypercarotinemia
Parent terms: is a acquired metabolic disease
Evidence codes: IEA electronic annotation

Associated genes (1):
- bco1 (beta-carotene oxygenase 1): implicated via orthology, IEA based on BCO1 (Hsa)
